GO term: negative regulation of protein tyrosine kinase activity
Species: Homo sapiens
Database: Gene Ontology annotations
Description: Any process that decreases the rate, frequency, or extent of protein tyrosine kinase activity.
Identifier: GO:0061099
Parent terms: is a negative regulation of protein kinase activity; is a negative regulation of peptidyl-tyrosine phosphorylation; is a regulation of protein tyrosine kinase activity
Child terms with annotated genes: negative regulation of epidermal growth factor-activated receptor activity (10)
Aspect: biological process
Evidence codes: IDA direct assay

Genes annotated directly (2):
- PTK6 (protein tyrosine kinase 6): involved in, IDA PMID:15539407
- SRCIN1 (SRC kinase signaling inhibitor 1): involved in, IDA PMID:17525734

Further genes annotated to more specific terms (10):
- CHMP6 (charged multivesicular body protein 6)
- ERRFI1 (ERBB receptor feedback inhibitor 1)
- GPRC5A (G protein-coupled receptor class C group 5 member A)
- SNX6 (sorting nexin 6)
- SOCS4 (suppressor of cytokine signaling 4)
- SOCS5 (suppressor of cytokine signaling 5)
- TSG101 (tumor susceptibility 101)
- VPS25 (vacuolar protein sorting 25 homolog)
- ZFYVE28 (zinc finger FYVE-type containing 28)
- ZGPAT (zinc finger CCCH-type and G-patch domain containing)
